Organism: Mus musculus
Source: Mouse Genome Informatics, Mammalian Phenotype annotations of single-gene genotypes

Genes whose perturbation gives this phenotype (10):
- B3gnt5 (UDP-GlcNAc:betaGal beta-1,3-N-acetylglucosaminyltransferase 5): B3gnt5<tm1Big>/B3gnt5<tm1Big> PMID:21087515; B3gnt5<tm2.1Big>/B3gnt5<tm2.1Big> PMID:21087515
- Foxp3 (forkhead box P3): Foxp3<sf>/Y PMID:2053595
- Lta (lymphotoxin A): Lta<tm1Dch>/Lta<tm1Dch> PMID:12446781; Lta<tm1Tab>/Lta<tm1Tab> PMID:7636227; Lta<tm1Dch>/Lta<tm1Dch> PMID:8171322; 2 more
- Ltb (lymphotoxin B): Ltb<tm1Kpf>/Ltb<tm1Kpf> PMID:12446781; Ltb<tm1Kpf>/Ltb<tm1Kpf> PMID:10586051; Ltb/Tnf<tm1.1Dvk>/Ltb/Tnf<tm1.1Dvk> PMID:10586051; 1 more
- Map3k14 (mitogen-activated protein kinase kinase kinase 14): Map3k14<aly>/Map3k14<aly> PMID:10319865
- Nfkb2 (nuclear factor of kappa light polypeptide gene enhancer in B cells 2, p49/p100): Nfkb2<tm2Brv>/Nfkb2<tm2Brv> PMID:9432976
- Nkx2-3 (NK2 homeobox 3): Nkx2-3<tm1Hha>/Nkx2-3<tm1Hha> PMID:10207146; Nkx2-3<tm1Hha>/Nkx2-3<tm1Hha> PMID:10790368; Nkx2-3<tm1Rph>/Nkx2-3<tm1Rph> PMID:10926756
- Sfn (stratifin): Sfn<tm1Mak>/Sfn<tm1Mak> PMID:21205887
- Sharpin (SHANK-associated RH domain interacting protein): Sharpin<cpdm>/Sharpin<cpdm> PMID:10201907
- Tnf (tumor necrosis factor): Ltb/Tnf<tm1.1Dvk>/Ltb/Tnf<tm1.1Dvk> PMID:10586051; Ltb/Tnf/Lta<tm1Dvk>/Ltb/Tnf/Lta<tm1Dvk> PMID:12446781

Phenotype: absent spleen marginal zone
absence of the zone between the red and white pulp of the spleen containing numerous macrophages and lymphocytes, and a rich plexus of sinusoids supplied by white pulp arterioles carrying blood-borne antigens
Identifier: MP:0008234
Synonyms: absent splenic marginal zone
Parent terms: is a abnormal spleen marginal zone morphology
